Organism: Canis lupus familiaris
Source: Gene Ontology annotations
Aspect: biological process
Evidence codes: IEA electronic annotation

Genes annotated directly (1):
- MON1B (MON1 homolog B, secretory trafficking associated): involved in, IEA

GO term: early viral transcription
The first phase of viral transcription that occurs after entry of the virus into the host cell, but prior to viral genome replication. It involves the transcription of genes for non-structural proteins, and for lytic viruses, the early gene products are involved in establishing control over the host cell.
Identifier: GO:0019085
Parent terms: is a viral transcription
